Organism: Drosophila melanogaster
Source: Gene Ontology annotations
Aspect: biological process
Evidence codes: ISS sequence or structural similarity

Genes annotated directly (1):
- AdipoR (Adiponectin receptor): involved in, ISS

Further genes annotated to more specific terms (39):
- Abcd1 (ATP binding cassette subfamily D member 1)
- Abcd3 (ATP binding cassette subfamily D member 3)
- Acadvl (Acyl-CoA dehydrogenase very long chain)
- Acat1 (Acetyl-CoA acetyltransferase 1)
- ACOX1 (acyl-CoA oxidase 1)
- Acox3 (Acyl-CoA oxidase 3)
- Acox57D-d (acyl-Coenzyme A oxidase at 57D distal)
- Acox57D-p (acyl-Coenzyme A oxidase at 57D proximal)
- Amacr (Alpha-methylacyl-CoA racemase)
- Arc42 (Activator-recruited cofactor subunit 42)
- CG17544 (uncharacterized protein)
- CG17597 (uncharacterized protein)
- CG3699 (uncharacterized protein)
- CG4586 (uncharacterized protein)
- CG4592 (uncharacterized protein)
- CG4594 (uncharacterized protein)
- CG4598 (uncharacterized protein)
- CG4860 (uncharacterized protein)
- CG5265 (uncharacterized protein)
- CG8778 (uncharacterized protein)
- CG9547 (uncharacterized protein)
- CG9577 (uncharacterized protein)
- CPT2 (Carnitine palmitoyltransferase 2)
- CRAT (Carnitine O-Acetyl-Transferase)
- CROT (Carnitine O-octanoyltransferase)
- Dci (Dodecenoyl-CoA delta-isomerase)
- Echs1 (Enoyl-CoA hydratase, short chain 1)
- Egm (Enigma)
- Etf-QO (Electron transfer flavoprotein-ubiquinone oxidoreductase)
- Etfb (Electron transfer flavoprotein beta subunit)
- Hacl (2-hydroxyacyl-CoA lyase)
- Mcad (Medium-chain acyl-CoA dehydrogenase)
- Mfe2 (peroxisomal Multifunctional enzyme type 2)
- Mtpalpha (Mitochondrial trifunctional protein alpha subunit)
- Mtpbeta (Mitochondrial trifunctional protein beta subunit)
- ScpX (Sterol carrier protein X-related thiolase)
- wal (walrus)
- whd (withered)
- yip2 (yippee interacting protein 2)

GO term: fatty acid oxidation
The removal of one or more electrons from a fatty acid, with or without the concomitant removal of a proton or protons, by reaction with an electron-accepting substance, by addition of oxygen or by removal of hydrogen.
Identifier: GO:0019395
Parent terms: is a fatty acid metabolic process; is a lipid oxidation
Child terms with annotated genes: fatty acid alpha-oxidation (2); fatty acid beta-oxidation (37)
